Organism: Homo sapiens
Source: miEAA, miRPathDB GO Molecular function mature

microRNAs (41):
hsa-miR-101-3p, hsa-miR-1252-5p, hsa-miR-125a-5p, hsa-miR-135a-5p, hsa-miR-190a-3p, hsa-miR-196b-5p, hsa-miR-198, hsa-miR-19a-3p, hsa-miR-19b-3p, hsa-miR-203a-3p, hsa-miR-204-5p, hsa-miR-218-5p, hsa-miR-22-3p, hsa-miR-222-3p, hsa-miR-223-3p, hsa-miR-29a-3p, hsa-miR-29b-3p, hsa-miR-30a-3p, hsa-miR-3150a-3p, hsa-miR-3162-3p, hsa-miR-339-3p, hsa-miR-33a-5p, hsa-miR-33b-5p, hsa-miR-3657, hsa-miR-3683,
hsa-miR-3692-3p, hsa-miR-378a-3p, hsa-miR-410-3p, hsa-miR-4669, hsa-miR-5681b, hsa-miR-574-5p, hsa-miR-6512-5p, hsa-miR-655-3p, hsa-miR-6763-5p, hsa-miR-6777-5p, hsa-miR-6810-5p, hsa-miR-6889-5p, hsa-miR-7112-3p, hsa-miR-877-5p, hsa-miR-9-3p, hsa-miR-9-5p

microRNA set: DNA-binding transcription repressor activity RNA polymerase II-specific
